urea cycle
Gallus gallus, Gene Ontology annotations

The sequence of reactions by which arginine is synthesized from ornithine, then cleaved to yield urea and regenerate ornithine. The overall reaction equation is NH3 + CO2 + aspartate + 3 ATP + 2 H2O = urea + fumarate + 2 ADP + 2 phosphate + AMP + diphosphate.

Identifier: GO:0000050
Synonyms: ornithine cycle; urea biosynthesis; urea biosynthetic process
Parent terms: is a biosynthetic process; is a urea metabolic process
Aspect: biological process
Evidence codes: IBA biological aspect of ancestor; IEA electronic annotation; ISS sequence or structural similarity

Genes annotated directly (3):
- ARG2 (arginase 2): involved in, IBA
- ASS1 (argininosuccinate synthase 1): involved in, IBA; IEA; ISS
- OTC (ornithine carbamoyltransferase): involved in, IEA
